ER-nucleus signaling pathway
Mus musculus, miEAA, miRPathDB GO Biological process mature

microRNAs (4):
- mmu-miR-1839-5p
- mmu-miR-196a-5p
- mmu-miR-196b-5p
- mmu-miR-331-5p
